TYW5 (Homo sapiens): relations recorded in curated interaction databases

TYW5 interacts with ANKRD36 (BioGRID) [PMID 33961781]; BRD2 (BioGRID) [PMID 31753913]; C20orf96 (BioGRID) [PMID 26186194]; CCDC50 (BioGRID) [PMID 35831314]; EP300 (BioGRID) [PMID 33742100]; FAM153B (BioGRID) [PMID 26186194, 33961781]; HLA-DPA1 (IntAct/BioGRID) [PMID 26186194, 28514442, 33961781]; METTL6 (IntAct/BioGRID) [PMID 26186194, 28514442, 33961781]; NSA2 (IntAct/BioGRID) [PMID 26186194, 28514442, 33961781]; POTEF (IntAct/BioGRID) [PMID 26186194, 28514442, 33961781]; SAP30BP (BioGRID) [PMID 33961781]; SPATA46 (IntAct/BioGRID) [PMID 26186194, 28514442, 33961781]; STX7 (IntAct/BioGRID) [PMID 26186194, 28514442, 33961781]; SUN1 (IntAct/BioGRID) [PMID 26186194, 28514442, 33961781]; USE1 (IntAct/BioGRID) [PMID 26186194, 28514442, 33961781].